# DV-7028

Organism: Homo sapiens
Source: Probes & Drugs

Targets (6):
- ADRA1A (adrenoceptor alpha 1A): biochemical pActivity 6.9
- ADRA1B (adrenoceptor alpha 1B): biochemical pActivity 6.9
- ADRA1D (adrenoceptor alpha 1D): biochemical pActivity 6.9
- HTR2A (5-hydroxytryptamine receptor 2A): biochemical pActivity 8.1
- HTR2B (5-hydroxytryptamine receptor 2B): biochemical pActivity 8.1
- HTR2C (5-hydroxytryptamine receptor 2C): biochemical pActivity 8.1
